transferase activity, transferring alkyl or aryl (other than methyl) groups
Arabidopsis thaliana, Gene Ontology annotations

Catalysis of the transfer of an alkyl or aryl (but not methyl) group from one compound (donor) to another (acceptor).

Identifier: GO:0016765
Synonyms: transferase activity, transferring alkyl or aryl groups, other than methyl groups
Parent terms: is a transferase activity
Child terms with annotated genes: 6,7-dimethyl-8-ribityllumazine synthase activity (1); 3-deoxy-7-phosphoheptulonate synthase activity (3); 3-phosphoshikimate 1-carboxyvinyltransferase activity (2); cystathionine gamma-synthase activity (2); cysteine synthase activity (10); dihydropteroate synthase activity (2); glutathione transferase activity (62); hydroxymethylbilane synthase activity (1); methionine adenosyltransferase activity (4); prenyltransferase activity (45); riboflavin synthase activity (1); spermidine synthase activity (3); thiamine-phosphate diphosphorylase activity (1); 3-deoxy-8-phosphooctulonate synthase activity (2); quinolinate synthetase A activity (1); AMP dimethylallyltransferase activity (8); thermospermine synthase activity (1); tRNA-uridine aminocarboxypropyltransferase activity (3); spermine synthase activity (2); nicotianamine synthase activity (5); deoxyhypusine synthase activity (1); tRNA dimethylallyltransferase activity (9); ATP/ADP dimethylallyltransferase activity (7); 2-(3-amino-3-carboxypropyl)histidine synthase activity (2); tRNA 4-demethylwyosine alpha-amino-alpha-carboxypropyltransferase activity (1); rRNA small subunit aminocarboxypropyltransferase activity (1)
Aspect: molecular function
Evidence codes: IEA electronic annotation

Genes annotated directly: enables, IEA (23):
- ABC4 (UbiA prenyltransferase family protein)
- ACL5 (S-adenosyl-L-methionine-dependent methyltransferases superfamily protein)
- AT1G48860 (RNA 3'-terminal phosphate cyclase/enolpyruvate transferase, alpha/beta)
- AT2G23400 (Undecaprenyl pyrophosphate synthetase family protein)
- AT2G45300 (RNA 3'-terminal phosphate cyclase/enolpyruvate transferase, alpha/beta)
- AT5G58784 (Undecaprenyl pyrophosphate synthetase family protein)
- COX10 (cytochrome c oxidase 10)
- CPT (cis-prenyltransferase)
- cPT1 (Undecaprenyl pyrophosphate synthetase family protein)
- cPT4 (Undecaprenyl pyrophosphate synthetase family protein)
- cPT5 (Undecaprenyl pyrophosphate synthetase family protein)
- cPT6 (Undecaprenyl pyrophosphate synthetase family protein)
- cPT8 (Undecaprenyl pyrophosphate synthetase family protein)
- cPT9 (Undecaprenyl pyrophosphate synthetase family protein)
- FPS1 (farnesyl diphosphate synthase 1)
- FPS2 (farnesyl diphosphate synthase 2)
- G4 (UbiA prenyltransferase family protein)
- HPT1 (homogentisate phytyltransferase 1)
- HST
- LEW1 (Undecaprenyl pyrophosphate synthetase family protein)
- PPT1 (polyprenyltransferase 1)
- PSY (PHYTOENE SYNTHASE)
- SQS1 (squalene synthase 1)

Further genes annotated to more specific terms (140):
AT1G03687, AT1G09640, AT1G10095, AT1G19550, AT1G22410, AT1G33320, AT1G55880, AT1G57720, AT1G65820, AT1G69190, AT1G77290, AT2G18620, AT2G20690, AT2G41750, AT3G14510, AT3G14530, AT3G20160, AT3G29430, AT3G32040, AT3G59630, AT4G04670, AT4G19880, AT4G26483, AT4G30000, AT5G10070,
AT5G36270, AT5G44000, AT5G44990, AT5G45020, AT5G54880, AT5G62030, ATGSTF13, AtkdsA1, ATKDSA2, COS1, CS26, CYSC1, CYSD1, CYSD2, DES1, DHAR1, DHAR2, DHAR3, DHS, DHS1, DHS2, ERA1, ERD9, FTA, GGPS1,
GGPS2, GGPS3, GGPS4, GGPS6, GGR, GPS1, GSTF10, GSTF11, GSTF12, GSTF14, GSTF2, GSTF3, GSTF4, GSTF5, GSTF6, GSTF7, GSTF8, GSTF9, GSTL1, GSTL2, GSTL3, GSTT1, GSTT2, GSTT3, GSTU1,
GSTU10, GSTU11, GSTU12, GSTU13, GSTU14, GSTU15, GSTU16, GSTU18, GSTU19, GSTU2, GSTU20, GSTU21, GSTU22, GSTU23, GSTU24, GSTU25, GSTU26, GSTU27, GSTU28, GSTU3, GSTU4, GSTU5, GSTU6, GSTU7, GSTU8,
GSTU9, GSTZ1, GSTZ2, HEMC, IPT1, IPT2, IPT3, IPT4, IPT5, IPT6, IPT7, IPT8, IPT9, MAT3, MTO1, MTO3, NAS1, NAS2, NAS3, NAS4, OASA1, OASA2, OASB, OASC, PGGT-I,
QS, REP, RGTA1, RGTA2, RGTB1, RGTB2, SAM-2, SAM1, SPDS1, SPDS2, SPDS3, SPS1, SPS2, SQS2, TH1
